Organism: Rattus norvegicus
Source: Rat Genome Database disease ontology annotations
Evidence codes: ISO sequence orthology

Genes annotated directly (1):
- Sftpa1 (surfactant protein A1): ISO from OMIM; ISO from ClinVar PMID:24033266

Disease: interstitial lung disease 1
An interstitial lung disease characterized by a progressive remodeling of the alveolar interstitium that has material basis in heterozygous mutation in the SFTPA1 gene on chromosome 10q22.
Identifier: DOID:0060941
Synonyms: ILD1; SFTPA1-RELATED CONDITION
Parent terms: is a autosomal dominant disease; is a autosomal recessive disease; is a interstitial lung disease
